Set: DAPH
Species: Homo sapiens
Database: Harmonizome dataset DGIdb Drug Targets 2026
Link: https://dgidb.org/results?searchType=drug&searchTerms=DAPH
Set type: drug
Association: protein-drug associations by data aggregation and curation
Measurement: association by data aggregation

Genes (10):
- NPSR1 (neuropeptide S receptor 1)
- NFKB1 (nuclear factor kappa B subunit 1)
- RGS4 (regulator of G protein signaling 4)
- MPHOSPH8 (M-phase phosphoprotein 8)
- MAPK1 (mitogen-activated protein kinase 1)
- ATAD5 (ATPase family AAA domain containing 5)
- KCNH2 (potassium voltage-gated channel subfamily H member 2)
- MAPT (microtubule associated protein tau)
- EHMT2 (euchromatic histone lysine methyltransferase 2)
- CYP3A4 (cytochrome P450 family 3 subfamily A member 4)
